Gene list: Acquired Immunodeficiency Syndrome AIDS
Species: Homo sapiens
Database: Enrichr library MAGMA Drugs and Diseases
Set type: genes mapped to variants associated with a trait
Resource: https://github.com/nybell/drugsets/tree/main/DATA/GENESETS

Genes (31):
IL10, CYP1A2, ABCG2, SLC22A6, CYP2E1, PRL, ENOSF1, SLC22A7, SLC22A8, POR, CYP2D6, CYP2A6, CXCL10, SLC28A1, TK1, SLC22A11, ABCC5, FLT3, ABCC1, NME2, TERT, CYP2C19, ABCC4, DTYMK, CYP2B6,
ABCB1, SLC28A3, CYP2C9, UGT2B7, CYP3A4, NME1
